phosphatase inhibitor activity
Bos taurus, Gene Ontology annotations

Binds to and stops, prevents or reduces the activity of a phosphatase.

Identifier: GO:0019212
Parent terms: is a enzyme inhibitor activity; is a phosphatase regulator activity
Child terms with annotated genes: pseudophosphatase activity (2); protein phosphatase inhibitor activity (36)
Aspect: molecular function
Evidence codes: IBA biological aspect of ancestor; IEA electronic annotation; ISS sequence or structural similarity

Genes annotated directly (3):
- URI1 (URI1 prefoldin like chaperone): enables, IBA
- ENSA (endosulfine alpha): enables, ISS
- ARPP19 (cAMP regulated phosphoprotein 19): enables, ISS

Genes annotated directly: enables, IEA (6):
LOC783497, PPP1R14C, E1B7I6, A0A3Q1M8X6, STYXL1, PPP1R14B

Further genes annotated to more specific terms (30):
- PPP4R4 (protein phosphatase 4 regulatory subunit 4)
- PPP1R1C (protein phosphatase 1 regulatory inhibitor subunit 1C)
- PPP1R17 (protein phosphatase 1 regulatory subunit 17)
- PPP1R1B (protein phosphatase 1 regulatory inhibitor subunit 1B)
- CRY2 (cryptochrome circadian regulator 2)
- MGAT5 (alpha-1,6-mannosylglycoprotein 6-beta-N-acetylglucosaminyltransferase)
- PPP1R14D (protein phosphatase 1 regulatory inhibitor subunit 14D)
- PPP1R14A (protein phosphatase 1 regulatory inhibitor subunit 14A)
- TPRN (taperin)
- STYX (serine/threonine/tyrosine interacting protein)
- LOC112445950 (cAMP-regulated phosphoprotein 19)
- A0AAA9TT39
- PABIR2 (PABIR family member 2)
- PPP1R2C (PPP1R2C family member C)
- PPP1R1A (protein phosphatase 1 regulatory inhibitor subunit 1A)
- TIPRL (TOR signaling pathway regulator)
- A0AAA9RVQ9
- RCAN1 (regulator of calcineurin 1)
- PHACTR3 (phosphatase and actin regulator 3)
- CIP2A (cellular inhibitor of PP2A)
- YWHAB (tyrosine 3-monooxygenase/tryptophan 5-monooxygenase activation protein beta)
- PPP1R8 (protein phosphatase 1 regulatory subunit 8)
- PTN (pleiotrophin)
- PHACTR2 (phosphatase and actin regulator 2)
- LOC132343038
- HSP90B1 (heat shock protein 90 beta family member 1)
- PPP1R2 (protein phosphatase 1 regulatory inhibitor subunit 2)
- PHACTR1 (phosphatase and actin regulator 1)
- LMTK2 (lemur tyrosine kinase 2)
- PPP1R26 (protein phosphatase 1 regulatory subunit 26)
